Brucella suis: curated Gene Ontology annotations
Source: UniProt-GOA
Evidence codes: ISS sequence or structural similarity

cell outer membrane (cellular component, GO:0009279)
- omp2b (Porin Omp2b): located in, ISS
- omp2a (Porin Omp2a): located in, ISS
